# regulation of SA node cell action potential

Organism: Rattus norvegicus
Source: Gene Ontology annotations
Aspect: biological process
Evidence codes: IEA electronic annotation; ISO sequence orthology

Any process that modulates the frequency, rate or extent of action potential creation, propagation or termination in an SA node cardiac myocyte. This typically occurs via modulation of the activity or expression of voltage-gated ion channels.

Genes annotated directly (3):
- Ank2 (ankyrin 2): involved in, IEA; ISO
- Ryr2 (ryanodine receptor 2): involved in, IEA; ISO
- Tbx18 (T-box transcription factor 18): acts upstream of, ISO

Identifier: GO:0098907
Synonyms: regulation of SA node cardiac muscle cell action potential; regulation of SAN cardiac muscle cell action potential; regulation of sinoatrial node cardiac muscle cell action potential
Parent terms: is a regulation of cell communication; is a regulation of cardiac muscle cell action potential
Regulates: regulates SA node cell action potential
